Organism: Homo sapiens
Source: Gene Ontology annotations
Aspect: biological process
Evidence codes: IEA electronic annotation; IMP mutant phenotype; ISS sequence or structural similarity; NAS non-traceable author statement; TAS traceable author statement

Genes annotated directly (15):
- DDB1 (damage specific DNA binding protein 1): involved in, NAS PMID:30111536
- INSR (insulin receptor): involved in, IMP PMID:7693131
- DNTTIP1 (deoxynucleotidyltransferase terminal interacting protein 1): involved in, NAS PMID:32591534
- LAMA5 (laminin subunit alpha 5): involved in, NAS PMID:23057746; IEA
- LAMB1 (laminin subunit beta 1): involved in, NAS PMID:23057746
- HDAC1 (histone deacetylase 1): involved in, NAS PMID:32591534
- HDAC2 (histone deacetylase 2): involved in, NAS PMID:32591534
- DCAF13 (DDB1 and CUL4 associated factor 13): involved in, NAS PMID:30111536
- MIDEAS (mitotic deacetylase associated SANT domain protein): involved in, NAS PMID:32591534
- LAMC1 (laminin subunit gamma 1): involved in, NAS PMID:23057746
- CDK1 (cyclin dependent kinase 1): involved in, TAS PMID:21535261
- NIPBL (NIPBL cohesin loading factor): involved in, IMP PMID:19242925
- CUL4B (cullin 4B): involved in, NAS PMID:30111536
- RBX1 (ring-box 1): involved in, NAS PMID:30111536
- CUL4A (cullin 4A): involved in, NAS PMID:30111536

Genes annotated directly: involved in, ISS (7):
- CCSAP (centriole, cilia and spindle associated protein)
- EHMT1 (euchromatic histone lysine methyltransferase 1)
- KAT14 (lysine acetyltransferase 14)
- KAT2B (lysine acetyltransferase 2B)
- TADA2A (transcriptional adaptor 2A)
- TRIP12 (thyroid hormone receptor interactor 12)
- ZZZ3 (zinc finger ZZ-type containing 3)

Genes annotated directly: involved in, IEA; ISS (6):
MBIP, WDR5, YEATS2, TADA3, SGF29, DR1

Genes annotated directly: involved in, IEA (16):
RUVBL2, LAMA2, INO80, RUVBL1, LAMA3, YY1, ACTL6A, LAMA4, INO80D, TDG, TFPT, NFRKB, ACTR8, NOCT, INO80C, LAMA1

Genes annotated directly: involved in, ISS; IEA (5):
BAG6, DHX36, RAB14, RACGAP1, SOX17

Complexes and other annotated entities (6):
- MiDAC histone deacetylase complex, HDAC1 variant: involved in, NAS PMID:32591534
- MiDAC histone deacetylase complex, HDAC2 variant: involved in, NAS PMID:32591534
- PCAF-containing ATAC complex: involved in, ISS
- CRL4-DCAF13 E3 ubiquitin ligase complex, CUL4B variant: involved in, NAS PMID:30111536
- CRL4-DCAF13 E3 ubiquitin ligase complex, CUL4A variant: involved in, NAS PMID:30111536
- Laminin-511 complex: involved in, NAS PMID:23057746

Further genes annotated to more specific terms (32):
- RBM19 (RNA binding motif protein 19)
- MSX1 (msh homeobox 1)
- UTP25 (UTP25 small subunit processome component)
- NLRP5 (NLR family pyrin domain containing 5)
- CRB2 (crumbs cell polarity complex component 2)
- KHDC3L (KH domain containing 3 like, subcortical maternal complex member)
- NLRP7 (NLR family pyrin domain containing 7)
- PADI6 (peptidyl arginine deiminase 6)
- OSR1 (odd-skipped related transcription factor 1)
- LHX1 (LIM homeobox 1)
- WNT3A (Wnt family member 3A)
- RPS6KA6 (ribosomal protein S6 kinase A6)
- TENM4 (teneurin transmembrane protein 4)
- CFL1 (cofilin 1)
- SEPTIN7 (septin 7)
- SCX (scleraxis bHLH transcription factor)
- SFRP2 (secreted frizzled related protein 2)
- POGLUT1 (protein O-glucosyltransferase 1)
- NLRP2 (NLR family pyrin domain containing 2)
- ZBED3 (zinc finger BED-type containing 3)
- FOXA2 (forkhead box A2)
- OOEP (oocyte expressed protein)
- TLE6 (TLE family member 6, subcortical maternal complex member)
- NR2C2 (nuclear receptor subfamily 2 group C member 2)
- RACK1 (receptor for activated C kinase 1)
- WNT1 (Wnt family member 1)
- WDPCP (WD repeat containing planar cell polarity effector)
- B4GALT5 (beta-1,4-galactosyltransferase 5)
- OTX2 (orthodenticle homeobox 2)
- PAFAH1B1 (platelet activating factor acetylhydrolase 1b regulatory subunit 1)
- WNT4 (Wnt family member 4)
- PLCB1 (phospholipase C beta 1)

GO term: regulation of embryonic development
Any process that modulates the frequency, rate or extent of embryonic development.
Identifier: GO:0045995
Parent terms: is a regulation of multicellular organismal development
Regulates: regulates embryo development
Child terms with annotated genes: inhibition of neuroepithelial cell differentiation (1); regulation of gastrulation (9); regulation of embryonic cell shape (2); positive regulation of embryonic development (25); negative regulation of embryonic development (2)
